microRNA set: DHRS3
Species: Homo sapiens
Database: miEAA, NPInter mature

microRNAs (11):
- hsa-miR-1910-5p
- hsa-miR-1914-3p
- hsa-miR-19a-3p
- hsa-miR-19b-1-5p
- hsa-miR-223-3p
- hsa-miR-3199
- hsa-miR-4287
- hsa-miR-518a-3p
- hsa-miR-527
- hsa-miR-623
- hsa-miR-664a-3p
